# Perrault syndrome 2

Organism: Xenopus tropicalis
Source: Alliance of Genome Resources disease annotations
Evidence codes: IEA electronic annotation

A Perrault syndrome that is characterized by sensorineural deafness in both males and females that has material basis in compound heterozygous mutation in the HARS2 gene on chromosome 5q31.

Associated genes (2):
- hars1 (histidyl-tRNA synthetase 1): implicated via orthology, IEA based on HARS2 (Hsa)
- hars2 (histidyl-tRNA synthetase 2): implicated via orthology, IEA based on HARS2 (Hsa)

Identifier: DOID:0061117
Synonyms: PRLTS2
Parent terms: is a Perrault syndrome
